Organism: Homo sapiens
Source: ChEA3 tissue library, retina
Content: genes co-expressed with the factor in samples of this tissue

Co-expressed genes (300):
CMC2, TMEM267, PTGR1, TRABD2A, SLC22A11, POU2F3, ADAM3A, NADSYN1, IL40, CIITA, SIRPB1, GCSAML, ADGRE2, RP11-597D13.7, SLC52A1, SLC22A20P, HNF1A, P2RX4, TXK, AOX2P, NNT, SLAMF6, DHRS1, DUSP11, CYP4A22,
TCF23, AOX3P, CD38, RP11-52B19.10, SFT2D2, FOXL2NB, FGD5P1, CFLAR, FCAR, ARMC3, ADI1, AIRE, MTND5P6, IL6R, SMIM31, PMM2, RP11-169L17.3, RP11-1217F2.9, AC069542.1, CTC-479C5.12, HLA-L, RP11-231P20.2, VSIG1, RP1-274L7.4, MTND3P20,
CEACAM8, SLAMF1, HNRNPH1P1, NPAP1, SLC25A45, TTTY25P, RPL39L, SIDT1, MS4A6A, TPCN2, RPL5P21, PLCXD3, SH2D6, MTATP6P23, WTIP, MTND3P22, C4BPB, RP4-576H24.2, MTND5P33, BSND, MTATP6P9, CYP4F22, DISP1, CLEC12A, MTND5P30,
HCAR1, MTCO1P46, TMEM154, TFPI, AMD1P4, IL1RAP, RP11-118E9.1, AHCYP5, ACTG1P9, GYPA, SDR42E1, HNRNPA3P14, MTND4LP20, HPSE2, EPS15P1, SLC22A2, ASZ1, MTND6P19, OFD1P15Y, MUC7, RP11-203I2.2, TMPRSS11B, RP11-702C7.2, MTND4LP30, MTCYBP13,
OR8S1, UPK1A, ZNF733P, ZIK1P1, CYP11A1, GADL1, MTATP6P3, TPTE2P2, RASGRP4, POC1B, HAAO, SULT1C2P2, RP11-38O23.4, CTD-2311M21.2, SYTL1, MTCO1P45, PRY, HYPK, KYNU, RP11-567M21.3, C8B, CFAP107, RP11-1217F2.18, LY9, MTCYBP29,
CHIT1, OR2A9P, MTAP, EFCAB5, MTATP6P2, RP3-522P13.2, CR1, ZSCAN5A, TRUB2, PRY2, ZNF773, SPATA31D1, VNN1, RP11-508N22.9, TACR2, ZKSCAN3, MTCYBP24, INO80C, PATE4, MTND2P19, CYB5R5, SCIN, NXPE1, MLIP, TRAF3IP3,
UBE2U, POU5F1B, AQP7, SACK1F, MUC16, CCDC83, SRD5A3, KIR3DL2, CLEC4M, HOATZ, ANKRD36BP2, SRD5A1, SLC35A3, ACOT11, CCDC125, OR1E3, RP11-72K17.2, MYORG, AKR1B15, NPB, CASP10, LPA, IL15, SPATA31C2, CD300E,
GAB3, CATSPERG, CTD-2370N5.3, ATXN3, MTND4P14, MRNIP, OR6U2P, SZT2, DNAJC10, ABHD1, CH17-472G23.2, SP100, OR10K1, GPA33, MTCYBP28, CLEC4E, AC008565.1, F2RL3, MYL6P3, SLC35D4, RP11-455G16.1, CLNK, LCT, MTND6P24, UTS2B,
CCDC169, ZBP1, RP11-809N15.3, CLN8, MLKL, CNKSR3, ACSF3, TPTEP1, SLCO4C1, RP11-44K6.5, CSF2RA, CFTR, RAD51D, EVI2B, SMIM12, SFTPB, LTO1, MTATP6P14, TESPA1, CR2, KCNV1, MTND4P35, OR7A17, SLC18A1, APOL6,
HYAL4, SPDYE4, IGSF10, PPHLN1, MYOM3, MTND5P25, KLRD1, RP11-1217F2.17, MROH3P, P2RX5-TAX1BP3, RP11-93M12.1, ITGAX, FGD2, DGAT2L6, MCOLN2, RP4-701O16.5, SLC17A1, SLC22A25, TLL2, FAM197Y3, RXYLT1, LEP, PHEX, RAB9AP5, MYL6P5,
OR7C2, AC009541.1, ZC3H11D, MTRFR, BPIFA1, ELOC, SLFN12L, C13orf42, MTND5P10, CCL3L3, OR9G9, MORC4, HPSE, NLRP13, AL360294.1, FUT2, NFX1, INSL4, ZG16, HELB, MTND2P13, RP11-226E21.4, LDHAL6CP, MTCYBP1, SNRPGP20,
ATP1B4, ZNF670-ZNF695, CYP2C58P, MTND6P9, MTND5P18, DNAJC22, MS4A14, TLR10, HHLA1, MMP24OS, ALOX12P2, NBPF9, C1QTNF6, OASL, KCNE4, CLLU1, GOLGA2P5, REDIC1, LINC00680, IRF2, GGCX, MTATP6P11, CHST6, PGBD2, ADGRG4

Transcription factor: SOX13 (SRY-box transcription factor 13)
